PFOCR Pathways 2023
Organism: Homo sapiens
Source: Enrichr
Each entry lists genes read from a pathway figure of a published paper.

PMC7438569 F5: CAT, NAMPT, PARP1, CD38, SIRT7, GATA4, SIRT1, PLD1
PMC7461616 F1: CCR2, CD40, FAS, TLR9, CTLA4, TLR8, TLR7, IL2
PMC7278913 F1: UNK, SMAD4, SMAD1, SMAD7, SMAD6
PMC7728999 F4: CDH2, DNER, CTNNB1, SKP1, RBPJ
PMC7954751 F9: SRC, PTH, DNMT3A, DNMT3B, GC, F3, DNMT1
PMC7335402 F3: ATG101, ATG10, ATG5, ATG13, ATG12
PMC7599061 F1: ACE2, ACE, CAT, AGL, TMPRSS2, AGT
PMC7823564 F1: EGF, CD40, LTBR, LTB, EGFR, NLK, RELB
PMC6346071 F1: CBS, GOT2, TST, GOT1, GSS, MPST, CSAD
PMC7460532 F1: PLP2, TP53, PTEN, MTOR, C2
PMC7432891 F1: SP1, JUN, EBP, MYC, FOS, BCL2, TP53, GRB2
PMC7600656 F5: SMAD5, SMAD4, TMPRSS6, TFRC, SMAD1, TFR2, HFE, HAMP
PMC6910186 F8: JUN, MMP2, PDCD4, MMP9, VEGFA
PMC7565808 F1: SQLE, STAT3, RPS6, SP4, BPI, IGF2, SMIM30, SMIM22
PMC7139386 F1: GALT, GALK1, GAL, UGDH, GALE
PMC7984428 F2: UPF2, UPF1, SMG1, XRN1, UPF3B, SMG6
PMC7600458 F8: MYD88, TRAF6, IRF3, TRADD, IRAK1, IRAK4, TLR4
PMC7560826 F3: OAT, STAT3, MAK, MYC, MTOR, PRODH, ATF4
PMC8071398 F2: SRC, EGF, FSHB, MAK, GNRHR, ELK1, EGFR, RAF1
PMC7961479 F2: RHEB, RAC1, MET, TSC2, BRAF, KRAS
PMC7499294 F1: CAT, FAS, TRAF2, ATF6, EIF2A, ATF4
PMC2896553 F6: NRAS, SPEN, PSCA, ATM, MET
PMC6141435 F1: TAFAZZIN, RASSF6, MST1, NF2, FAT4, AJUBA, SAV1
PMC7019324 F3: ATG3, ATG10, ULK1, PDK1, ATG14, ATG5, ATG13, ATG12
PMC8021759 F1: CD4, STAT2, CDH1, IRF9, KLRG1, C2, JAK2
PMC8003366 F1: IDH1, IDH2, BCL2, TET2, BAX
PMC7195796 F6: TPR, CDK6, CDK2, CDK1, PTEN
PMC7555718 F4: TEC, OSCAR, SYK, FOS, BTK, NFATC1
PMC7520283 F3: TF, PPARA, TRF, VCAM1, CCN2, ICAM1
PMC7699575 F1: GPX4, NCOA4, LPCAT3, SLC3A2, ACSL4
PMC4747493 F8: DUSP6, EGF, IL6, DUSP4, DUSP1, EGFR
PMC4809647 F3: IL10, CCL4, CTLA4, ARAP2, LAT
PMC7862565 F24: MYC, BCL2, BAX, FADD, TNF, TLR4
PMC6913815 F1: ATF3, XBP1, TRAF2, ATF6, EIF2A, ATF4
PMC7855621 F2: C2CD3, CEP164, FBF1, CEP83, SCLT1, CEP89
PMC8047476 F1: IL22, MYD88, IL21, IL23R, STAT3, IL22B, TLR4
PMC7237878 F1: AR, ACE2, ACE, ADAM17, TMPRSS2
PMC7004353 F9: ALDH1A1, RDH11, RDH10, SCAP, IGF1, CYP1B1, LRAT, ACSS2
PMC7042394 F1: LATS2, LATS1, TAFAZZIN, MST1, SAV1
PMC6315409 F3: ELOVL1, ELOVL2, ELOVL5, ELOVL3, ELOVL4
